aspartate-tRNA(Asn) ligase activity
Pseudomonas aeruginosa PAO1, Gene Ontology annotations

Catalysis of the reaction: tRNA(Asx) + L-aspartate + ATP = aspartyl-tRNA(Asx) + diphosphate + AMP.

Identifier: GO:0050560
Synonyms: aspartate-tRNAAsn ligase activity
Parent terms: is a aminoacyl-tRNA ligase activity
Aspect: molecular function
Evidence codes: IEA electronic annotation

Genes annotated directly (1):
- aspS (aspartate--tRNA ligase): enables, IEA
